Gene set: Diabetes, Gestational
Species: Homo sapiens
Database: Harmonizome dataset CTD Gene-Disease Associations
Link: http://ctdbase.org/detail.go?type=disease&acc=MESH:D016640
Set type: disease
Association: gene-disease associations by manual literature curation
Measurement: association by literature curation

Genes (9):
SOD2, CYP19A1, FGF2, LEP, SIRT3, LEPR, ADIPOQ, MBL2, AR
